Set: 15284076-Table4
Species: Homo sapiens
Database: Harmonizome dataset GeneSigDB Published Gene Signatures
Study: PMID:15284076
Link: http://genesigdb.org/genesigdb/signaturedetail.jsp?signatureId=15284076-Table4
Set type: PubMedID
Association: gene-PubMedID associations by PubMedID of publication reporting gene signature
Measurement: association by data aggregation

Genes (7):
NCF2, HMGA1, CYBA, CXCL12, IDH1, HLA-DMA, PLD3
